GO term: aryl-alcohol dehydrogenase (NADP+) activity
Species: Saccharomyces cerevisiae S288C
Database: Gene Ontology annotations
Description: Catalysis of the reaction: an aromatic alcohol + NADP+ = an aromatic aldehyde + NADPH.
Identifier: GO:0047681
Parent terms: is a oxidoreductase activity, acting on the CH-OH group of donors, NAD or NADP as acceptor
Aspect: molecular function
Evidence codes: IDA direct assay; IEA electronic annotation; ISS sequence or structural similarity

Genes annotated directly (6):
- AAD10 (putative aryl-alcohol dehydrogenase): enables, IEA; ISS PMID:10572264
- AAD14 (putative aryl-alcohol dehydrogenase): enables, IDA PMID:29079624; IEA; ISS PMID:10572264
- AAD15 (putative aryl-alcohol dehydrogenase): enables, ISS PMID:10572264
- AAD3 (putative aryl-alcohol dehydrogenase): enables, IEA; ISS PMID:10572264
- AAD4 (putative aryl-alcohol dehydrogenase): enables, IDA PMID:29079624; IEA; ISS PMID:10572264
- YPL088W (aldo-keto reductase superfamily protein): enables, ISS PMID:10572264
